# hsa-miR-4417

Organism: Homo sapiens
Source: Harmonizome dataset TargetScan Predicted Nonconserved microRNA Targets
Set type: microRNA
Association: target gene-microRNA associations predicted using nonconserved miRNA seed sequences
Measurement: association by computational motif search

Genes (410):
KIR2DS5, RAB6C, KIR2DL4, RAD51B, KIR2DL3, LAYN, DOCK4, KIR2DL5B, MTRNR2L9, KRTAP6-3, KIR3DL3, MTRNR2L6, KIR3DL2, KIR2DL5A, KIR3DS1, MALT1, KIR2DS2, ALS2, ZNF410, VWF, LDHD, KIR2DS4, SYCE1, ATP6V1B1, CNR1,
ISOC1, SMCO1, SERPINB4, SERPINB3, SSBP3, ZNF576, SRR, ARHGEF17, ADRB1, ATF7IP, AMOTL2, SP140, PEX6, GPR158, WDR48, SPRED1, PCDH17, GPATCH4, ZNF705D, GEMIN5, MRTO4, TRAF5, ARID5B, ADAM19, KIR2DL2,
ABLIM2, OTUD3, EMC8, MGAT4B, FLT1, HPS5, LRRC25, OXTR, KRTAP2-1, TOR1A, THAP12, SETBP1, KIR3DL1, MMRN1, C12orf43, BUD13, DDIT4L, TNS2, IER3IP1, TTL, DCLRE1B, FAM86B1, TMEM63C, FAM86C1P, RPP25,
IARS1, ICE2, MYO18B, ABI3, CSF1, RAB31, ZNF573, FERMT3, L3MBTL4, AFF2, C10orf53, PROSER3, EEF2KMT, SLC40A1, KLHDC7A, JMJD8, BHMT2, DNAH17, DYDC2, SSH2, NAA16, PPAT, SELL, CZIB, ZNF672,
CTSA, VAT1L, ETV5, NCCRP1, RPIA, LENG9, CEP44, NCOR1, SLC45A2, SLC25A19, IRX2, SEC61A2, BAHCC1, CARD14, MED27, ITSN2, DUOX1, SOX7, RCVRN, TRAPPC1, DDB2, GRK1, ADGRF3, KIF13A, ULK3,
CREBBP, ISX, SRD5A2, C16orf90, TTC22, PKLR, R3HDM1, ATOX1, FXYD3, TMEM40, SPR, RELA, RAB6D, KCNC4, AARD, ADGRA2, GFRA3, KLK7, MAOB, NKTR, CLIC5, YWHAH, GTPBP1, CA12, MRGBP,
INAFM1, PPP1R1B, ERN1, MYO5A, PPP2R5D, EPS8L2, OGFOD2, IMPG2, MAP6D1, MTMR12, KANSL2, KRT78, PLD5, GRIA1, CAPN5, TPRN, AGPAT2, DHRS4L2, AIDA, UVSSA, SKI, PTPRCAP, EVPLL, DDX6, JMJD6,
RNF170, TGFB3, PRRX2, EXOSC2, SLC46A1, MLXIP, SLC9A8, PTGDR, ARF6, MCF2L, ENTPD8, CAMKV, ARC, C19orf53, SLC25A15, BTN3A3, ARG2, LGI3, BCKDHB, KREMEN1, LTO1, SHPK, ITGB5, CFAP61, PAX8,
NLRC3, SAMD11, NRL, TEAD3, PRR11, RPS6KL1, SBK1, ATXN7L1, CRLS1, NT5DC3, MBP, LRRC46, TTLL10, PMM2, TMEM209, NPR1, PSCA, SYNDIG1L, PRODH, ZNF136, KATNB1, HECTD4, RRM2, C9orf57, S1PR3,
LHX8, PPIL2, ZDHHC11, FA2H, RBM20, KIF17, GALNT16, CEP170, MECR, BICD2, PITPNA, MCHR1, U2AF2, ATG4D, CYP2S1, CACFD1, DNTT, INTS7, RGS4, RASA3, MMAB, PNO1, C1orf159, PKIG, C2CD4C,
SLC6A9, MTPAP, WBP2, SMOC1, SLC9A9, SORL1, SPATA2L, ZNF469, PDK2, TRPV3, NKD1, DTX3L, PPP1R3D, IQSEC1, CDK18, PHF5A, PADI2, ZFP36L1, KCNJ16, ZNFX1, GATAD2B, EGFR, MMP2, TSPOAP1, TXN2,
TENT5B, RNF4, ABCB8, CBX2, EIF1AX, FLOT2, CPLX4, SYT15, MVB12B, BTN3A2, PAFAH2, ZNF292, DMAC1, STK35, SCML4, MOB3A, MTTP, EIF2S3, UHRF2, EID1, POM121L12, LRRC18, ESCO2, MOBP, CASP8,
SLC2A6, CLIC6, CPLX3, INTS6, SLC45A3, FBXO45, SFRP2, ZNF689, NAP1L5, WDR33, GABRE, EHD4, GPR83, ZNF512B, UBTF, GRIPAP1, GATAD2A, INPP5B, ELAPOR2, SLCO4C1, ISCU, COMMD9, FAT3, ZNF623, DYNC1LI2,
LGI4, USB1, MFN2, OGDH, DCAF16, GPR171, GPR68, PLA2G5, PAXIP1, ESPNL, ANTXR1, CHRNA9, GPC1, KIF11, MYLK2, IPPK, GSE1, COPS6, NSMF, SYNJ1, TPK1, H3-3B, LETM2, COLQ, SLC25A25,
TBX15, ARHGDIA, DNASE1L1, SDAD1, VCF2, RUMY4, ACVR1B, PLEKHB1, MIEF2, ANKS6, RAB40C, ZBTB42, TXNDC5, RGS6, GNAO1, NSD2, SEMA4D, PDE12, MAP3K9, RNPEP, PPP4R4, SLC52A3, RUMY2, TMEM11, ING1,
HMGB1, PRDM7, NFATC4, ARHGAP42, PBX3, STON1, CNPY4, ASB14, MAN1C1, ARID1B, DPP6, RLIM, NINJ1, ADCY1, SERPINE1, NEMP1, VPS45, STK38, MXD4, RASGEF1B, GNPTAB, GLI3, HLA-E, LSM12, SPOCK3,
MUC21, ABCC10, CBR4, ADAMTS15, ZSCAN26, C1orf115, SDS, DEPDC1, WLS, MYOF

Link: http://www.targetscan.org/cgi-bin/targetscan/vert_70/targetscan.cgi?mirg=hsa-miR-4417
